Organism: Homo sapiens
Source: DSigDB
Evidence: text mining of abstracts

Genes named with it (4):
- ALB (albumin): PMID 24662843, 23872605, 20675008, 22343347, 23640348, 23817325
- IL6 (interleukin 6): PMID 23274384, 22391344, 22098272, 22098272, 23817325, 20832949
- SLC52A2 (solute carrier family 52 member 2): PMID 24582706, 22609277, 22609277, 22790967, 22126372, 20627999
- TNF (tumor necrosis factor): PMID 23274384, 20816942, 20816942, 22391344, 21806984, 23817325

Compound: Rifaximin
